Organism: Drosophila melanogaster
Source: Alliance of Genome Resources disease annotations
Evidence codes: IEA electronic annotation

Associated genes (2):
- cana (CENP-ana): implicated via orthology, IEA based on CENPE (Hsa)
- cmet (CENP-meta): implicated via orthology, IEA based on CENPE (Hsa)

Disease: primary autosomal recessive microcephaly 13
A primary autosomal recessive microcephaly that has material basis in homozygous or compound heterozygous mutation in the CENPE gene on chromosome 4q24.
Identifier: DOID:0070283
Synonyms: CENPE-RELATED CONDITION; MCPH13
Parent terms: is a autosomal recessive primary microcephaly
